Phenotype: protein/peptide distribution: abnormal (benomyl)
Species: Saccharomyces cerevisiae S288C
Database: Saccharomyces Genome Database phenotype annotations
Parent terms: is a protein/peptide distribution: abnormal

Genes whose perturbation gives this phenotype (1):
- NPA3 (GTPase NPA3): reduction of function, classical genetics, Rpo21p fails to localize to the nucleus when the C-terminal truncation mutant is treated with 15 μg/ PMID:27965115
